Disease: night blindness
Species: Rattus norvegicus
Database: Rat Genome Database disease ontology annotations
Description: A retinal disease that is characterized by difficulty or the inability to see in relatively low light.
Identifier: DOID:8499
Synonyms: nyctalopia
Parent terms: is a retinal disease; is a Vision Disorders
Child terms with annotated genes: hereditary night blindness (27)
Evidence codes: ISO sequence orthology

Genes annotated directly (18):
- Rdh5 (retinol dehydrogenase 5): ISO PMID:10617778
- Grk1 (G protein-coupled receptor kinase 1): ISO PMID:9020843
- Wdr19 (WD repeat domain 19): ISO from ClinVar PMID:16199547
- Fdxr (ferredoxin reductase): ISO from ClinVar PMID:25741868
- Gpr179 (G protein-coupled receptor 179): ISO from ClinVar PMID:22325361
- Gnat1 (G protein subunit alpha transducin 1): ISO PMID:8673138
- Nrl (neural retina leucine zipper): ISO from CTD PMID:12796249
- Nyx (nyctalopin): ISO from OMIM | susceptibility, ISO PMID:11062471
- Rho (rhodopsin): ISO PMID:8358437
- Ush2a (usherin): ISO from ClinVar PMID:10729113
- Rlbp1 (retinaldehyde binding protein 1): ISO PMID:11453974
- Trpm1 (transient receptor potential cation channel, subfamily M, member 1): ISO from ClinVar PMID:19896113
- Fbn1 (fibrillin 1): ISO from ClinVar PMID:17657824
- Pde6b (phosphodiesterase 6B): ISO from ClinVar PMID:18310263
- Tulp1 (TUB like protein 1): ISO from ClinVar PMID:25342620
- Ift57 (intraflagellar transport 57): ISO from ClinVar PMID:25741868
- Chm (CHM Rab escort protein): ISO from ClinVar PMID:25741868
- Kmt2a (lysine methyltransferase 2A): ISO from ClinVar

Further genes annotated to more specific terms (17):
Trpv3, Sag, Flvcr1, Gucy2e, Cacna1f, Abca4, Gnb3, Nlrp9, Slc24a1, Rims2, Rpgr, Grm6, Cep78, Rpe65, Lrit3, Cacna1f csnb, Cabp4
